Organism: Homo sapiens
Source: miEAA, miRPathDB GO Cellular component mature

microRNAs (1):
hsa-miR-1250-5p

microRNA set: motile cilium
